Set: GOBP_NEGATIVE_REGULATION_OF_INFLAMMATORY_RESPONSE_TO_ANTIGENIC_STIMULUS
Species: Homo sapiens
Database: MSigDB 2026.2.Hs, GO biological process
Description: negative regulation of inflammatory response to antigenic stimulus
Exact source: GO:0002862

Members (31):
PSMA1, NPY5R, FGR, YES1, PLCG1, MIR302E, HCK, SELENOS, TREM2, NPY, NLRP6, RHBDF2, SYK, HLA-DRB1, PRKAR1A, MIR105-1, PRKAR2B, PRKAR2A, PRKAR1B, GNAS, PLK2, MAPK14, MIR19B1, LYN, FYN,
SRC, MIR19A, MKRN2, FURIN, PSMB4, FCGR2B
